Epithelioid sarcoma
Homo sapiens, Enrichr library Rare Diseases AutoRIF Gene Lists

Set type: genes associated with a disease
Resource: https://amp.pharm.mssm.edu/geneshot/

Genes (104):
ALK, ANG, APC, ARC, ATM, ATRX, BAD, BAX, BCL2, BCOR, BCR, BRAF, BRCA1, BRCA2, CASP3, CASP8, CCK, CCNB3, CCND1, CCS, CD163, CD274, CD34, CD4, CD68,
CD99, CDK4, CDKN1A, CDKN2A, CIC, COL1A1, CREB1, CTNNB1, CXCR4, DDIT3, DICER1, DUX4, EFS, EGF, EGFR, ERG, EWSR1, EZH2, FAS, FLI1, FUS, GAN, HP, IDH1, IGF1R,
IL6, JAZF1, KIT, KRAS, MDM2, MED12, MKI67, MMP2, MMP9, MSC, MTOR, MYC, MYOD1, NF1, NODAL, NOTCH1, NRAS, OSCAR, PAX3, PCNA, PDCD1, PDGFB, PDGFRA, PDGFRB, PIK3CA,
PTEN, PTS, RB1, REN, RET, RHO, RUNX2, SMARCA4, SMARCB1, SOX10, SOX2, SRC, SRI, SS18, SSX1, STAT3, STAT6, STS, SUZ12, TERT, TFE3, TGFB1, TLE1, TLE5, TNF,
TP53, VEGFA, WT1, YWHAE
